# acetylation-dependent protein binding

Organism: Sus scrofa
Source: Gene Ontology annotations
Aspect: molecular function
Evidence codes: IEA electronic annotation

Binding to a protein upon acetylation of the target protein.

Genes annotated directly (2):
- BRD2 (bromodomain containing 2): enables, IEA
- EP300 (E1A binding protein p300): enables, IEA

Identifier: GO:0140033
Parent terms: is a modification-dependent protein binding
